Organism: Mus musculus
Source: MSigDB 2026.2.Mm, Mammalian Phenotype Ontology

Members (7):
Msx1, Kl, Tbx1, Gdf6, Fgfr1, Hoxa1, Foxc2

Gene set: MP_SMALL_MALLEUS
reduced size of the largest of the three auditory ossicles, which resembles a club or hammer
Exact source: MP:0008372
